Organism: Homo sapiens
Source: DisGeNET, all sources
Class: Finding

Score 0.1 to 0.3 (16):
ATP6V1A ATP6V1E1 HRAS PEX1 TBX15 KMT2D KIAA0586 ZEB2 FIG4 ATP6V0A2 MRPS16 CEP55 PEX26 VAC14 MRPS22 CSPP1

Disease: Redundant neck skin
UMLS: C1840319
